Disease: intellectual developmental disorder with hypotonia, impaired speech, and dysmorphic facies
Species: Xenopus tropicalis
Database: Alliance of Genome Resources disease annotations
Description: An autosomal dominant intellectual developmental disorder that is characterized by global developmental delay with impaired intellectual development and poor or absent speech, hypotonia, ophthalmologic abnormalities, and nonspecific dysmorphic features, and that has material basis in heterozygous mutation in the TNPO2 gene on chromosome 19p13.
Identifier: DOID:0081262
Synonyms: IDDHISD; TNPO2-related condition
Parent terms: is a autosomal dominant intellectual developmental disorder; is a Facies; is a Language Development Disorders; is a Muscle Hypotonia
Evidence codes: IEA electronic annotation

Associated genes (2):
- tnpo1 (transportin 1): implicated via orthology, IEA based on Tnpo (Dme)
- tnpo2 (transportin 2): implicated via orthology, IEA based on TNPO2 (Hsa), Tnpo (Dme)
